Gene set: Human adenovirus 54 17.6 kDa protein
Species: Homo sapiens
Database: Enrichr library Virus-Host PPI P-HIPSTer 2020
Set type: human proteins that interact, or are predicted to interact, with a virus or viral protein
Resource: http://phipster.org/

Genes (44):
- ARRB2 (arrestin beta 2)
- AZGP1 (alpha-2-glycoprotein 1, zinc-binding)
- B2M (beta-2-microglobulin)
- BAG3 (BAG cochaperone 3)
- BRCA1 (BRCA1 DNA repair associated)
- CD1C (CD1c molecule)
- CD8A (CD8 subunit alpha)
- FN1 (fibronectin 1)
- GRB2 (growth factor receptor bound protein 2)
- HFE (homeostatic iron regulator)
- HLA-A (major histocompatibility complex, class I, A)
- HLA-B (major histocompatibility complex, class I, B)
- HLA-C (major histocompatibility complex, class I, C)
- HLA-DMA (major histocompatibility complex, class II, DM alpha)
- HLA-DOA (major histocompatibility complex, class II, DO alpha)
- HLA-DOB (major histocompatibility complex, class II, DO beta)
- HLA-DPA1 (major histocompatibility complex, class II, DP alpha 1)
- HLA-DQA2 (major histocompatibility complex, class II, DQ alpha 2)
- HLA-DQB2 (major histocompatibility complex, class II, DQ beta 2)
- HLA-DRA (major histocompatibility complex, class II, DR alpha)
- HLA-DRB1 (major histocompatibility complex, class II, DR beta 1)
- HLA-DRB3 (major histocompatibility complex, class II, DR beta 3)
- HLA-E (major histocompatibility complex, class I, E)
- HLA-F (major histocompatibility complex, class I, F)
- HLA-G (major histocompatibility complex, class I, G)
- HLA-H (major histocompatibility complex, class I, H (pseudogene))
- KIR3DS1 (killer cell immunoglobulin like receptor, three Ig domains and short cytoplasmic tail 1)
- LILRB1 (leukocyte immunoglobulin like receptor B1)
- LILRB2 (leukocyte immunoglobulin like receptor B2)
- MICA (MHC class I polypeptide-related sequence A)
- MICB (MHC class I polypeptide-related sequence B)
- NCR3LG1 (natural killer cell cytotoxicity receptor 3 ligand 1)
- RAET1G (retinoic acid early transcript 1G)
- RAET1L (retinoic acid early transcript 1L)
- RB1 (RB transcriptional corepressor 1)
- RBL1 (RB transcriptional corepressor like 1)
- SRC (SRC proto-oncogene, non-receptor tyrosine kinase)
- STAT1 (signal transducer and activator of transcription 1)
- STAT3 (signal transducer and activator of transcription 3)
- TAPBP (TAP binding protein)
- TAPBPL (TAP binding protein like)
- ULBP1 (UL16 binding protein 1)
- ULBP2 (UL16 binding protein 2)
- VCAM1 (vascular cell adhesion molecule 1)
